GO0001741 xy body
Homo sapiens, miEAA, miRWalk GO mature

microRNAs (21):
- hsa-let-7b-5p
- hsa-let-7c-5p
- hsa-let-7d-5p
- hsa-let-7f-5p
- hsa-miR-1-3p
- hsa-miR-101-3p
- hsa-miR-1226-3p
- hsa-miR-138-5p
- hsa-miR-16-5p
- hsa-miR-186-5p
- hsa-miR-24-3p
- hsa-miR-26a-5p
- hsa-miR-29b-3p
- hsa-miR-320a-3p
- hsa-miR-328-3p
- hsa-miR-335-5p
- hsa-miR-34a-5p
- hsa-miR-484
- hsa-miR-744-5p
- hsa-miR-92a-3p
- hsa-miR-98-5p
